RNA 2'-O-methyltransferase activity
Gallus gallus, Gene Ontology annotations

Catalysis of the reaction: S-adenosyl-L-methionine + RNA = S-adenosyl-L-homocysteine + RNA containing 2'-O-methylribonucleotide.

Identifier: GO:0062105
Parent terms: is a O-methyltransferase activity; is a RNA methyltransferase activity
Child terms with annotated genes: rRNA (uridine-2'-O-ribose)-methyltransferase activity (2); rRNA (guanosine-2'-O-ribose)-methyltransferase activity (2); small RNA 2'-O-ribose methyltransferase activity (2)
Aspect: molecular function
Evidence codes: IEA electronic annotation; ISS sequence or structural similarity

Genes annotated directly (1):
- FTSJ3 (FtsJ homolog 3): enables, IEA; ISS

Further genes annotated to more specific terms (5):
MRM1, MRM2, BCDIN3D, HENMT1, MRM3
